ERAD pathway
Schizosaccharomyces pombe, Gene Ontology annotations

The protein catabolic pathway which targets endoplasmic reticulum (ER)-resident proteins for degradation by the cytoplasmic proteasome. It begins with recognition of the ER-resident protein, includes retrotranslocation (dislocation) of the protein from the ER to the cytosol, protein modifications necessary for correct substrate transfer (e.g. ubiquitination), transport of the protein to the proteasome, and ends with degradation of the protein by the cytoplasmic proteasome.

Identifier: GO:0036503
Synonyms: endoplasmic reticulum-associated degradation; protein degradation by ERAD
Parent terms: is a proteasomal protein catabolic process; is a response to endoplasmic reticulum stress; is a response to chemical
Child terms with annotated genes: retrograde protein transport, ER to cytosol (2); ubiquitin-dependent glycoprotein ERAD pathway (2)
Aspect: biological process
Evidence codes: IBA biological aspect of ancestor; IDA direct assay; IEA electronic annotation; IMP mutant phenotype; ISO sequence orthology; ISS sequence or structural similarity; NAS non-traceable author statement

Genes annotated directly (10):
- hrd1 (synviolin family ubiquitin-protein ligase Hrd1): involved in, IMP PMID:19520858; IBA
- mnl1 (alpha mannosidase Mnl1): involved in, IEA
- mns1 (mannosyl-oligosaccharide 1,2-alpha-mannosidase): involved in, IBA; IEA
- ngl1 (peptide N-glycanase): involved in, IDA PMID:18279662; IEA
- npl4 (ubiquitin ligase complex subunit Npl4): involved in, ISO; IBA
- otu2 (OUT family ubiquitin-specific cysteine protease Otu2): involved in, ISS
- rnf170 (ubiquitin-protein ligase E3): involved in, NAS
- ubc7 (ubiquitin-conjugating enzyme Ubc7): involved in, IMP PMID:19520858; IBA; IEA
- ufd2 (ubiquitin-protein ligase E4): involved in, IEA; IBA
- yos9 (putative misfolded glycoprotein sensor Yos9): involved in, IEA; IBA

Genes annotated directly: involved in, IBA (14):
bip1, cnx1, der1, doa10, dsc5, ecm29, hrd302, otu1, rpt4, SPOM_SPAC1687.17C, SPOM_SPBP4H10.19C, ubc6, ufd1, vms1

Genes annotated directly: involved in, ISO (12):
cue1 ubc1 pdi5 rhp23 hrd3 pdi4 scj1 hul5 new13 ypf1 SPOM_SPAC4G9.19 dsk2

Further genes annotated to more specific terms (2):
cdc48, SPOM_SPAC9E9.04
